Penicillium stoloniferum virus F: curated Gene Ontology annotations
Source: UniProt-GOA
Evidence codes: IPI physical interaction

identical protein binding (molecular function, GO:0042802)
- Q4G3H1 (PsV capsid protein C-terminal domain-containing protein): enables, IPI with UniProtKB:Q4G3H1 PMID:19246376
